Organism: Homo sapiens
Source: Harmonizome dataset HPO Gene-Disease Associations
Set type: phenotype
Association: gene-phenotype associations by mapping disease genes to disease phenotypes
Measurement: association by data aggregation

Genes (34):
AGGF1, AKT1, ANTXR1, ARVCF, ATP7A, COL1A1, COL3A1, COL5A1, COL5A2, COMT, ENG, FNBP4, FOXC2, G6PC3, GNAQ, GP1BB, HIRA, JAK2, LMNA, NDP, NOTCH3, PPARG, PPP1R3A, PROC, PROS1,
PTDSS1, PTEN, RASA1, SMOC1, SOX18, TBX1, TNXB, UFD1, VHL

Set: venous abnormality
An anomaly of vein. (Human Phenotype Ontology, HP_0002624)
Link: http://compbio.charite.de/hpoweb/showterm?id=HP:0002624
